Therapeutic Target Database, clinical trial target

Drugs by highest clinical status
Phase 2: BMS-582949 (modulator)


Target: Protein kinase unspecific (PK)
